Organism: Gallus gallus
Source: Gene Ontology annotations
Aspect: cellular component
Evidence codes: IEA electronic annotation

Genes annotated directly (2):
- CCNA1: part of, IEA
- CDK2: part of, IEA

GO term: cyclin A1-CDK2 complex
A protein complex consisting of cyclin A1 and cyclin-dependent kinase 2 (CDK2). Cyclins are characterized by periodicity in protein abundance throughout the cell cycle. Cyclin-dependent kinases represent a family of serine/threonine protein kinases that become active upon binding to a cyclin regulatory partner.
Identifier: GO:0097123
Parent terms: is a cyclin-dependent protein kinase holoenzyme complex
